Organism: Homo sapiens
Source: Human Phenotype Ontology gene annotations

Genes with this phenotype in their diseases (7):
- EFEMP2 (EGF-like fibulin extracellular matrix protein 2): cutis laxa, autosomal recessive, type 1B (OMIM:614437)
- ACTA2 (actin alpha 2, smooth muscle): multisystemic smooth muscle dysfunction syndrome (OMIM:613834, 3/5)
- IFT56 (intraflagellar transport 56): biliary, renal, neurologic, and skeletal syndrome (OMIM:619534, 1/6)
- ADAMTS19 (ADAM metallopeptidase with thrombospondin type 1 motif 19): cardiac valvular dysplasia 2 (OMIM:620067, 2/4)
- FOXF1 (forkhead box F1): alveolar capillary dysplasia with misalignment of pulmonary veins (OMIM:265380, 2/51)
- TLL1 (tolloid like 1): Atrial septal defect, ostium primum type (ORPHA:99106, frequent)
- FBN1 (fibrillin 1): Marfan syndrome (OMIM:154700)

Further genes annotated to more specific terms (6):
BGN COL5A1 POLR1A TGFBR2 IPO8 TGFBR1

Phenotype: Pulmonary artery dilatation
An abnormal widening of the diameter of the pulmonary artery.
Identifier: HP:0004927
Parent terms: is a Abnormal pulmonary artery morphology
Child terms with annotated genes: Pulmonary artery aneurysm (7)
